Life stage: 279 min post first-cleavage Ce
Species: Caenorhabditis elegans
Database: WormBase development annotations
Description: The time period encompassing the 279th minute post first cleavage at 20 Centigrade with respect to Sulston's lineage tree.
Identifier: WBls:0000390
Parent terms: is a occurrent; is a C. elegans life stage occurring during gastrulation; part of gastrulating embryo Ce

Genes expressed at this stage: WBPaper00040986 (79):
- alr-1 (Homeobox ARX homolog alr-1)
- ama-1 (DNA-directed RNA polymerase II subunit RPB1)
- attf-4 (AT hook-containing protein attf-4)
- B0310.2 (C2H2-type domain-containing protein;Putative zinc finger protein B0310.2)
- C25D7.10 (TPT domain-containing protein)
- C50F7.5 (Basic proline-rich protein)
- cdc-5L (Cell division cycle 5-like protein)
- ceh-16 (Homeobox protein engrailed-like ceh-16)
- ceh-21 (Homeobox protein ceh-21)
- ceh-32 (Homeobox protein ceh-32)
- ceh-36 (Homeobox protein ceh-36)
- ceh-41 (Homeobox domain-containing protein)
- ceh-43 (Homeobox domain-containing protein;Homeobox protein ceh-43)
- ceh-6 (Homeobox protein ceh-6)
- cep-1 (Transcription factor cep-1)
- cnd-1 (Neurogenic differentiation factor 1)
- dhhc-10 (Palmitoyltransferase)
- die-1 (C2H2-type domain-containing protein)
- dpl-1 (Transcription factor dpl-1)
- dpy-31 (Zinc metalloproteinase dpy-31)
- dsl-1 (Delta-like protein dsl-1)
- eef-1A.1 (Elongation factor 1-alpha)
- egl-27 (Egg-laying defective protein 27;GATA-type domain-containing protein)
- egl-5 (Homeobox protein egl-5)
- elt-1 (GATA-type domain-containing protein;Transcription factor elt-1)
- elt-6 (Transcription factor elt-6)
- eor-1 (C2H2-type domain-containing protein;Zinc finger protein)
- F16B12.6 (DUF7747 domain-containing protein)
- F21D5.9 (C2H2-type domain-containing protein)
- fkh-4 (Forkhead box protein fkh-4)
- gadr-1 (pseudo)
- ges-1 (Gut esterase 1)
- glp-1 (glp-1/Notch intracellular domain)
- hlh-16 (BHLH domain-containing protein)
- hlh-3 (Helix-loop-helix protein 3)
- lin-11 (Protein lin-11)
- lin-26 (Transcription factor lin-26)
- lin-32 (Protein lin-32)
- lin-39 (Homeobox protein lin-39)
- lsy-27 (Zinc finger protein lsy-27)
- mab-5 (Homeobox protein mab-5)
- madf-10 (MADF domain-containing protein)
- mep-1 (MOG interacting and ectopic P-granules protein 1)
- mir-57 (ncRNA)
- mnm-2 (Zinc finger protein mnm-2)
- moe-3 (CCCH-type zinc finger protein moe-3)
- myrf-2 (Myelin regulatory factor homolog 2, N-terminal)
- nfyb-1 (Nuclear transcription factor Y subunit nfyb-1)
- nhr-171 (Nuclear receptor domain-containing protein)
- nhr-2 (Nuclear hormone receptor family member nhr-2)
- nhr-23 (Nuclear hormone receptor family member nhr-23)
- nhr-25 (Nuclear hormone receptor family member nhr-25)
- nhr-49 (NR LBD domain-containing protein;Nuclear hormone receptor family member nhr-49)
- nhr-67 (Nuclear hormone receptor family member nhr-67)
- nhr-68 (NR LBD domain-containing protein;Nuclear hormone receptor family member nhr-68)
- nhr-69 (Nuclear hormone receptor family member nhr-69)
- pal-1 (Homeobox protein pal-1)
- pbrm-1 (Bromo domain-containing protein;HMG box domain-containing protein)
- pgp-3 (Multidrug resistance protein pgp-3)
- pha-4 (Defective pharyngeal development protein 4)
- pros-1 (Homeobox protein prospero homolog 1)
- R144.3 (C2H2-type domain-containing protein)
- rad-54.L2 (Helicase ARIP4;Helicase ATP-binding domain-containing protein)
- rbm-26 (C3H1-type domain-containing protein;RRM domain-containing protein)
- saeg-2 (Suppressor of activated egl-4 protein 2)
- sdz-28 (BTB domain-containing protein)
- sma-9 (Transcription factor sma-9)
- sup-37 (C2H2-type domain-containing protein)
- swsn-7 (ARID domain-containing protein;SWI/SNF chromatin remodeling complex subunit swsn-7)
- T22C8.3 (C2H2-type domain-containing protein)
- tbx-11 (Putative T-box protein 11)
- tbx-35 (T-box transcription factor tbx-35)
- tbx-8 (T-box transcription factor tbx-8)
- tbx-9 (T-box transcription factor tbx-9)
- tlp-1 (Zinc finger protein tlp-1)
- tps-2 (Alpha,alpha-trehalose-phosphate synthase;Trehalose-6-phosphate phosphatase C-terminal domain-containing protein)
- unc-130 (Forkhead box protein unc-130)
- vab-7 (Homeobox protein vab-7)
- zip-8 (bZIP transcription factor 8)
